DNA Damage Repair
Homo sapiens, miEAA, TAM Function precursor

microRNAs (19):
hsa-mir-101-1, hsa-mir-101-2, hsa-mir-143, hsa-mir-155, hsa-mir-182, hsa-mir-183, hsa-mir-210, hsa-mir-22, hsa-mir-24-1, hsa-mir-24-2, hsa-mir-34a, hsa-mir-34c, hsa-mir-373, hsa-mir-3940, hsa-mir-513a-1, hsa-mir-513a-2, hsa-mir-521-1, hsa-mir-521-2, hsa-mir-630
